RAB12
Homo sapiens, miEAA, miRTarBase mature

microRNAs (15):
- hsa-miR-519d-3p
- hsa-miR-186-5p
- hsa-miR-20a-5p
- hsa-miR-143-5p
- hsa-miR-106b-5p
- hsa-miR-17-5p
- hsa-miR-93-5p
- hsa-miR-223-5p
- hsa-miR-148a-3p
- hsa-miR-152-3p
- hsa-miR-629-5p
- hsa-miR-20b-5p
- hsa-miR-130b-3p
- hsa-miR-16-5p
- hsa-miR-148b-3p
